protein C-terminal carboxyl O-methyltransferase activity
Mus musculus, Gene Ontology annotations

Catalysis of the transfer of a methyl group to the oxygen atom of a carboxyl group at the C-terminal of a protein.

Identifier: GO:0003880
Synonyms: C-terminal protein carboxyl methyltransferase activity
Parent terms: is a protein carboxyl O-methyltransferase activity
Child terms with annotated genes: protein C-terminal S-isoprenylcysteine carboxyl O-methyltransferase activity (1); protein C-terminal leucine carboxyl O-methyltransferase activity (1)
Aspect: molecular function
Evidence codes: ISA sequence alignment; ISO sequence orthology

Genes annotated directly (2):
- Lcmt1 (leucine carboxyl methyltransferase 1): enables, ISO PMID:10600115
- Lcmt2 (leucine carboxyl methyltransferase 2): enables, ISA PMID:10600115

Further genes annotated to more specific terms (1):
Icmt
